Organism: Canis lupus familiaris
Source: Gene Ontology annotations
Aspect: biological process
Evidence codes: IEA electronic annotation

Genes annotated directly (2):
- PHACTR4 (phosphatase and actin regulator 4): involved in, IEA
- SERPINE1 (serpin family E member 1): involved in, IEA

GO term: negative regulation of integrin-mediated signaling pathway
Any process that stops, prevents or reduces the frequency, rate or extent of integrin-mediated signaling pathway.
Identifier: GO:2001045
Synonyms: negative regulation of integrin-mediated signalling pathway
Parent terms: is a negative regulation of signal transduction; is a regulation of integrin-mediated signaling pathway
Regulates: negatively regulates integrin-mediated signaling pathway
